rectal epithelial cell
Caenorhabditis elegans, Alliance of Genome Resources curated wild-type expression

These cells include: B, F, Y, U, K' and K. All rectal epithelial cells contain secretory membrane stacks along this region facing the lumenal cuticle and produce some portion of the cuticular lining of the rectum. These are interfacial cells that connect the alimentary system to the main body syncytium.

Identifier: WBbt:0008182
Parent terms: is a interfacial epithelial cell
Child terms with annotated genes: B cell (24); K' cell (11); K cell (17); Y cell (20); F cell (20); U cell (18)

Genes expressed here (34):
- aak-2 (5'-AMP-activated protein kinase catalytic subunit alpha-2): (Nematoda Life Stage, in situ reporter) PMID:24516399
- atf-7 (Transcription factor atf-7): (Nematoda Life Stage, in situ reporter) PMID:23586691
- bus-18 (Lysophosphatidylinositol acyltransferase 10): (Nematoda Life Stage, in situ reporter) PMID:19035336
- ceh-6 (Homeobox protein ceh-6): (Nematoda Life Stage, immunohistochemistry) PMID:11171402
- crml-1 (CARMIL pleckstrin homology domain-containing protein): (Nematoda Life Stage, in situ reporter) PMID:21611156
- egg-6 (Leucine-rich repeat-containing protein egg-6): (Nematoda Life Stage, in situ reporter) PMID:22278925
- egl-20 (Protein Wnt): (L1 larva Ce, in situ reporter) PMID:30106379
- F29B9.8 (Serpentine Receptor, class T): (adult Ce, in situ reporter) PMID:20226563
- fntb-1 (Protein farnesyltransferase subunit beta): (Nematoda Life Stage, in situ reporter) PMID:27300162
- glb-10 (Globin domain-containing protein): (Nematoda Life Stage, in situ reporter) PMID:21611156
- gsr-1 (Glutathione reductase, mitochondrial): (Nematoda Life Stage, in situ reporter) PMID:27117030
- hlh-30 (Helix-loop-helix protein 30): (Nematoda Life Stage, in situ reporter) PMID:24882217
- K05B2.2 (RAB6-interacting golgin;Ras-associating domain-containing protein): (Nematoda Life Stage, in situ reporter) PMID:24098140
- let-4 (Leucine-rich repeat-containing protein let-4): (Nematoda Life Stage, in situ reporter) PMID:22278925
- let-653 (Protein let-653): (Nematoda Life Stage, in situ reporter) PMID:27482894
- lnkn-1 (Protein linkin): (Nematoda Life Stage, in situ reporter) PMID:21611156
- ltd-1 (Lim and transglutaminase domain protein ltd-1): (Nematoda Life Stage, in situ reporter) PMID:21611156
- mtm-9 (Myotubularin-related protein 9): (Nematoda Life Stage, in situ reporter) PMID:21076391
- nas-37 (Zinc metalloproteinase nas-37): (Nematoda Life Stage, in situ reporter) PMID:15539494
- ncr-1 (NPC intracellular cholesterol transporter 1 homolog 1): (Nematoda Life Stage, in situ reporter) PMID:15509773
- nurf-1 (Bromo domain-containing protein;Bromodomain-containing protein;DDT domain-containing protein;Nucleosome-remodeling factor subunit NURF301;Nucleosome-remodeling factor subunit NURF301-like): (Nematoda Life Stage, in situ reporter) PMID:23586691
- pan-1 (P-granule-associated novel protein 1): (Nematoda Life Stage, in situ reporter) PMID:23682709
- selt-1.1 (Thioredoxin reductase-like selenoprotein T homolog selt-1.1): (all stages Ce, in situ reporter) PMID:28347729
- shn-1 (Protein shank): (Nematoda Life Stage, immunohistochemistry) PMID:15013747
- snx-3 (Sorting nexin-3): (Nematoda Life Stage, in situ reporter) PMID:21725319
- sox-2 (HMG box domain-containing protein;Transcription factor sox-2): (Nematoda Life Stage, in situ reporter) PMID:23586691; (Nematoda Life Stage, in situ reporter) PMID:26341465
- sox-3 (Transcription factor sox-3): (Nematoda Life Stage, RNA in situ) PMID:26153233
- sptf-1 (Specificity protein transcription factor 1): (Nematoda Life Stage, in situ reporter) PMID:25769980
- sta-2 (Signal transducer and activator of transcription b): (Nematoda Life Stage, in situ reporter) PMID:21575913
- str-233 (Seven TM Receptor): (Nematoda Life Stage, in situ reporter) PMID:29293491
- str-31 (Seven TM Receptor): (Nematoda Life Stage, in situ reporter) PMID:29293491
- T10B11.6 (Transmembrane protein 53): (Nematoda Life Stage, in situ reporter) PMID:21611156
- tat-3 (Phospholipid-transporting ATPase): (Nematoda Life Stage, in situ reporter) PMID:18831765
- trxr-1 (Thioredoxin reductase 1;thioredoxin-disulfide reductase): (Nematoda Life Stage, in situ reporter) PMID:21199936

Further genes annotated to more specific terms (39):
nhr-67 pezo-1 inx-11 jmjd-3.1 lin-44 hst-3.1 srx-4 daf-6 mom-2 dpy-23 cye-1 inx-19 sem-4 mpk-1 lin-48 pal-1 lin-3 peb-1 set-2 wdr-5.1 pak-1 pnc-1 egl-26 inx-5 egl-27
eat-5 mab-23 pha-4 lin-17 exp-1 mig-5 cdh-3 ref-2 dmd-3 mab-9 lin-29 bus-1 egl-5 cdh-10
